Early-onset ataxia with oculomotor apraxia and hypoalbuminemia
Homo sapiens, Enrichr library Rare Diseases AutoRIF Gene Lists

Set type: genes associated with a disease
Resource: https://amp.pharm.mssm.edu/geneshot/

Genes (9):
AFP, APTX, ATM, CASP3, MRE11, NBN, PIK3R5, RAD50, SETX
